# acetyl-CoA C-myristoyltransferase activity

Organism: Macaca mulatta
Source: Gene Ontology annotations
Aspect: molecular function
Evidence codes: IEA electronic annotation

Catalysis of the reaction: myristoyl-CoA + acetyl-CoA = 3-oxopalmitoyl-CoA + CoA.

Genes annotated directly (2):
- ACAA1 (acetyl-CoA acyltransferase 1): enables, IEA
- SCP2 (sterol carrier protein 2): enables, IEA

Identifier: GO:0050633
Parent terms: is a myristoyltransferase activity
